Relations of Homo sapiens SDR16C5 in curated interaction databases, through Pathway Commons

SDR16C5 interacts with C18orf21 (BioGRID) [PMID 33961781]; CCR1 (BioGRID) [PMID 33961781]; CDK15 (IntAct/BioGRID) [PMID 28514442, 33961781]; EHHADH (IntAct/BioGRID) [PMID 32296183]; EXTL1 (IntAct/BioGRID) [PMID 21988832]; FTH1 (IntAct/BioGRID) [PMID 28514442, 33961781]; FUNDC2 (IntAct/BioGRID) [PMID 32296183]; GAD2 (IntAct/BioGRID) [PMID 32296183]; GOT1 (BioGRID) [PMID 33961781]; HCN1 (BioGRID) [PMID 33961781]; HK3 (BioGRID) [PMID 33961781]; HSFX1 (IntAct/BioGRID) [PMID 32296183]; HSFX2 (IntAct/BioGRID) [PMID 32296183]; MBNL1 (BioGRID) [PMID 33961781]; NDRG4 (IntAct/BioGRID) [PMID 32296183]; NLK (IntAct/BioGRID) [PMID 21988832]; NRSN1 (BioGRID) [PMID 33961781]; P2RX6 (BioGRID) [PMID 33961781]; PEMT (BioGRID) [PMID 33961781]; PHF11 (BioGRID) [PMID 33961781]; PPP2R2B (BioGRID) [PMID 33961781]; PTDSS1 (BioGRID) [PMID 33961781]; RIPPLY3 (BioGRID) [PMID 33961781]; RPSA2 (BioGRID) [PMID 33961781]; SARAF (BioGRID) [PMID 33961781].
SDR16C5 interacts with SENP2 (IntAct/BioGRID) [PMID 32296183]; SLC25A6 (BioGRID) [PMID 33961781]; SNX1 (IntAct/BioGRID) [PMID 32296183]; SSUH2 (BioGRID) [PMID 33961781]; ST6GALNAC6 (BioGRID) [PMID 33961781]; STX17 (BioGRID) [PMID 33961781]; SYT16 (IntAct/BioGRID) [PMID 32296183]; TBC1D22B (IntAct/BioGRID) [PMID 28514442, 33961781]; TTPA (IntAct/BioGRID) [PMID 32296183]; TUBA8 (BioGRID) [PMID 32296183]; ZC3HC1 (BioGRID) [PMID 33961781].